microRNA set: GO0000209 protein polyubiquitination
Species: Mus musculus
Database: miEAA, miRWalk GO mature

microRNAs (33):
- mmu-miR-124-3p
- mmu-miR-181a-1-3p
- mmu-miR-16-5p
- mmu-miR-31-5p
- mmu-miR-34c-5p
- mmu-miR-449a-5p
- mmu-miR-30e-5p
- mmu-miR-324-3p
- mmu-miR-210-3p
- mmu-miR-297a-5p
- mmu-miR-7b-5p
- mmu-miR-149-5p
- mmu-miR-503-5p
- mmu-miR-34b-5p
- mmu-miR-9-5p
- mmu-miR-181a-5p
- mmu-miR-758-3p
- mmu-miR-15a-5p
- mmu-miR-340-5p
- mmu-miR-425-5p
- mmu-miR-223-3p
- mmu-miR-24-3p
- mmu-miR-146a-5p
- mmu-miR-26a-5p
- mmu-miR-195a-5p
- mmu-miR-17-5p
- mmu-miR-497a-5p
- mmu-miR-21a-5p
- mmu-let-7b-5p
- mmu-miR-136-5p
- mmu-miR-362-5p
- mmu-miR-34a-5p
- mmu-miR-19b-3p
